Compound: PD083034
Species: Homo sapiens
Database: Probes & Drugs

Targets (5):
- PIK3CD (phosphatidylinositol-4,5-bisphosphate 3-kinase catalytic subunit delta): cellular pActivity 6.06
- PIK3CG (phosphatidylinositol-4,5-bisphosphate 3-kinase catalytic subunit gamma): cellular pActivity 5.34
- PIK3CA (phosphatidylinositol-4,5-bisphosphate 3-kinase catalytic subunit alpha): cellular pActivity 9.52
- PIK3CB (phosphatidylinositol-4,5-bisphosphate 3-kinase catalytic subunit beta): cellular pActivity 7.17
- PIK3C2B (phosphatidylinositol-4-phosphate 3-kinase catalytic subunit type 2 beta): cellular pActivity 5.57
